microRNA set: positive regulation of ATP-dependent activity (GO:0032781)
Species: Rattus norvegicus
Database: miEAA, GO Annotations indirect mature

microRNAs (5):
rno-miR-29c-3p rno-miR-338-3p rno-miR-21-5p rno-miR-30e-5p rno-miR-293-5p
